Relations of Homo sapiens RPS10 in curated interaction databases, through Pathway Commons

RPS10 interacts with AAR2 (BioGRID) [PMID 28515276]; AATF (BioGRID) [PMID 31363146, 33961781]; ABT1 (BioGRID) [PMID 33961781]; ACE2 (BioGRID) [PMID 36057605]; ACTB (IntAct) [PMID 15047060]; ACTC1 (BioGRID) [PMID 30890647]; ACTN1 (BioGRID) [PMID 35831314]; ADARB1 (BioGRID) [PMID 33961781]; ADRM1 (BioGRID) [PMID 35831314]; AGR2 (BioGRID) [PMID 30575818]; AHSA1 (BioGRID) [PMID 26693507]; ANLN (BioGRID) [PMID 31586073]; ANXA1 (IntAct) [PMID 15047060]; ANXA2 (IntAct) [PMID 15047060]; ANXA6 (IntAct) [PMID 15047060]; APOBEC3D (BioGRID) [PMID 33961781]; APP (BioGRID) [PMID 21244100, 21832049]; ARIH2 (BioGRID) [PMID 31253590]; ASB10 (BioGRID) [PMID 24337577]; ASCC2 (BioGRID) [PMID 33961781]; ASCC3 (BioGRID) [PMID 33961781]; ASXL1 (BioGRID) [PMID 36180891]; ASXL2 (BioGRID) [PMID 36180891]; ASXL3 (BioGRID) [PMID 36180891]; ATP5F1A (IntAct) [PMID 15047060].
RPS10 interacts with ATP5PO (BioGRID) [PMID 22939629]; AURKA (BioGRID) [PMID 23443559]; AURKB (BioGRID) [PMID 31586073]; BAG5 (BioGRID) [PMID 32850835]; BAP1 (BioGRID) [PMID 34591877, 35446349]; BAZ1B (BioGRID) [PMID 33961781]; BCAP31 (IntAct/BioGRID) [PMID 30021884]; BCAS2 (BioGRID) [PMID 26344197]; BIRC3 (BioGRID) [PMID 30948266]; BMI1 (IntAct/BioGRID) [PMID 34316702]; BMS1 (BioGRID) [PMID 33961781]; BRD4 (BioGRID) [PMID 31239290]; BTF3 (BioGRID) [PMID 33644029]; BTRC (BioGRID) [PMID 25900982]; CAD (BioGRID) [PMID 35831314]; CALM1 (BioGRID) [PMID 35271311]; CALM2 (BioGRID) [PMID 35271311]; CALM3 (BioGRID) [PMID 35271311]; CAMKK1 (IntAct/BioGRID) [PMID 26496610]; CAND1 (IntAct/BioGRID) [PMID 21145461]; CAPRIN1 (BioGRID) [PMID 35271311]; CAPZB (BioGRID) [PMID 35271311]; CBR3 (IntAct/BioGRID) [PMID 26496610]; CBX6 (BioGRID) [PMID 33961781]; CCAR2 (BioGRID) [PMID 35831314].
RPS10 interacts with CCDC137 (BioGRID) [PMID 33961781]; CCDC59 (BioGRID) [PMID 33961781]; CCDC86 (BioGRID) [PMID 33961781]; CCNF (BioGRID) [PMID 36114006]; CD4 (IntAct/BioGRID) [PMID 15047060]; CDC37L1 (BioGRID) [PMID 35831314]; CDC5L (BioGRID) [PMID 33961781]; CDC73 (BioGRID) [PMID 27462432]; CDK2 (BioGRID) [PMID 21319273]; CDK5RAP3 (BioGRID) [PMID 35831314]; CDK9 (BioGRID) [PMID 26209609]; CEP250 (BioGRID) [PMID 23443559]; CFTR (IntAct) [PMID 29924966, 31324722, 36012204]; CHCHD4 (BioGRID) [PMID 33961781]; CHD3 (BioGRID) [PMID 28977666]; CHD4 (BioGRID) [PMID 28977666]; CHERP (BioGRID) [PMID 33961781]; CHMP4B (BioGRID) [PMID 31586073]; CHMP4C (BioGRID) [PMID 31586073]; CIT (BioGRID) [PMID 31586073]; CLTC (BioGRID) [PMID 35831314]; CLTCL1 (BioGRID) [PMID 33961781]; CMTR1 (BioGRID) [PMID 30320910]; COPS5 (IntAct/BioGRID) [PMID 21145461]; CPEB1 (IntAct/BioGRID) [PMID 35140242].
RPS10 interacts with CPSF6 (BioGRID) [PMID 35831314]; CSAG1 (IntAct) [PMID 32761762]; CSAG2 (IntAct) [PMID 32761762]; CSAG3 (IntAct) [PMID 32761762]; CSNK2A1 (BioGRID) [PMID 35271311]; CSNK2A2 (BioGRID) [PMID 35271311]; CTBP1 (IntAct) [PMID 31041561]; CTCF (BioGRID) [PMID 33961781]; CTNNB1 (BioGRID) [PMID 27684187]; CUEDC1 (BioGRID) [PMID 33961781]; CUL1 (IntAct/BioGRID) [PMID 21145461]; CUL3 (IntAct/BioGRID) [PMID 21145461, 35563538]; CUL5 (IntAct/BioGRID) [PMID 21145461]; CUL7 (BioGRID) [PMID 24711643]; CYLD (BioGRID) [PMID 27591049]; DCC (IntAct/BioGRID) [PMID 20434207]; DCPS (BioGRID) [PMID 29478914]; DCUN1D1 (IntAct/BioGRID) [PMID 21145461]; DDRGK1 (BioGRID) [PMID 32807901]; DDX10 (BioGRID) [PMID 33961781]; DDX18 (BioGRID) [PMID 33961781]; DDX21 (BioGRID) [PMID 33961781]; DDX24 (BioGRID) [PMID 33961781]; DDX27 (BioGRID) [PMID 33961781]; DDX31 (BioGRID) [PMID 33961781].
RPS10 interacts with DDX3X (IntAct/BioGRID) [PMID 15047060, 35831314]; DDX5 (IntAct) [PMID 15047060]; DDX50 (BioGRID) [PMID 33961781]; DDX54 (BioGRID) [PMID 33961781]; DDX55 (BioGRID) [PMID 33961781]; DDX56 (BioGRID) [PMID 33961781]; DHRS2 (IntAct) [PMID 15047060]; DHX29 (BioGRID) [PMID 35831314]; DHX30 (BioGRID) [PMID 33961781]; DHX36 (BioGRID) [PMID 33961781]; DHX37 (BioGRID) [PMID 33961781]; DHX57 (BioGRID) [PMID 33961781]; DKC1 (BioGRID) [PMID 33961781]; DMPK (IntAct/BioGRID) [PMID 21900206]; DNAJB1 (BioGRID) [PMID 33957083]; DNAJC2 (BioGRID) [PMID 33957083, 35271311]; DNMT3B (IntAct/BioGRID) [PMID 21900206]; DOT1L (BioGRID) [PMID 35850772]; DRG1 (BioGRID) [PMID 35271311]; DUX4 (IntAct/BioGRID) [PMID 26816005]; DVL3 (IntAct/BioGRID) [PMID 21900206]; E2F4 (BioGRID) [PMID 35253629]; ECT2 (BioGRID) [PMID 31586073]; EED (IntAct/BioGRID) [PMID 21900206]; EEF1B2 (IntAct) [PMID 15047060].
RPS10 interacts with EFTUD2 (BioGRID) [PMID 28515276]; EIF1B (IntAct) [PMID 17353931]; EIF2A (BioGRID) [PMID 22863883]; EIF2S2 (BioGRID) [PMID 27082860]; EIF3A (BioGRID) [PMID 22863883]; EIF3B (IntAct/BioGRID) [PMID 15047060, 35271311]; EIF3C (IntAct) [PMID 15047060]; EIF3D (IntAct) [PMID 15047060]; EIF3E (IntAct/BioGRID) [PMID 15047060, 22863883, 26496610]; EIF3I (IntAct) [PMID 15047060]; EIF3K (IntAct/BioGRID) [PMID 15047060, 22863883]; EIF3M (IntAct) [PMID 15047060]; EIF4A2 (IntAct) [PMID 15047060]; EIF4B (BioGRID) [PMID 29228324]; EIF4G1 (BioGRID) [PMID 35831314]; ENO1 (IntAct) [PMID 15047060]; EPB41L4B (BioGRID) [PMID 33961781]; EPB41L5 (BioGRID) [PMID 33961781]; ERCC8 (BioGRID) [PMID 34581821]; EWSR1 (BioGRID) [PMID 24999758]; EXOSC4 (IntAct/BioGRID) [PMID 26496610]; FAM111A (BioGRID) [PMID 33961781]; FAM111B (BioGRID) [PMID 33961781]; FAM120A (BioGRID) [PMID 33961781]; FANCD2 (BioGRID) [PMID 31180492].
RPS10 interacts with FARS2 (BioGRID) [PMID 33961781]; FARSB (IntAct) [PMID 15047060]; FAU (IntAct) [PMID 25901680, 29143818]; FBP1 (BioGRID) [PMID 32041737]; FBXO25 (BioGRID) [PMID 23940030]; FBXO6 (BioGRID) [PMID 22268729]; FBXW11 (BioGRID) [PMID 25900982]; FBXW7 (BioGRID) [PMID 33658012]; FGFBP1 (BioGRID) [PMID 33961781]; FN1 (IntAct/BioGRID) [PMID 19738201]; FZR1 (BioGRID) [PMID 33306668]; G3BP1 (BioGRID) [PMID 35271311]; G3BP2 (BioGRID) [PMID 35271311]; GABARAP (IntAct) [PMID 20562859]; GABARAPL1 (IntAct) [PMID 20562859]; GABARAPL2 (IntAct) [PMID 20562859]; GAN (BioGRID) [PMID 26460568]; GAPDH (IntAct) [PMID 15047060]; GAR1 (BioGRID) [PMID 33961781]; GLE1 (BioGRID) [PMID 33961781]; GLI4 (BioGRID) [PMID 33961781]; GLYR1 (BioGRID) [PMID 33961781]; GNAI2 (IntAct) [PMID 15047060]; GNL2 (BioGRID) [PMID 33961781]; GTPBP4 (BioGRID) [PMID 33961781].
RPS10 interacts with H1-1 (IntAct/BioGRID) [PMID 28514442, 33961781]; H1-10 (BioGRID) [PMID 33961781]; H1-2 (BioGRID) [PMID 33961781]; H1-3 (BioGRID) [PMID 33961781]; H1-4 (IntAct/BioGRID) [PMID 28514442, 33961781]; H1-5 (BioGRID) [PMID 33961781]; H1-6 (IntAct/BioGRID) [PMID 28514442, 33961781]; H1-7 (BioGRID) [PMID 33961781]; H2AB2 (BioGRID) [PMID 33961781]; H2AB3 (BioGRID) [PMID 33961781]; H2AC11 (BioGRID) [PMID 33961781]; H2AC13 (BioGRID) [PMID 33961781]; H2AC15 (BioGRID) [PMID 33961781]; H2AC16 (BioGRID) [PMID 33961781]; H2AC17 (BioGRID) [PMID 33961781]; H2AC20 (BioGRID) [PMID 33961781]; H2AC21 (BioGRID) [PMID 33961781]; H2AC4 (BioGRID) [PMID 33961781]; H2AC8 (BioGRID) [PMID 33961781]; H2AX (IntAct/BioGRID) [PMID 20000738, 28514442, 33961781]; H2BC10 (IntAct) [PMID 15047060]; H2BC4 (IntAct) [PMID 15047060]; H2BC6 (IntAct) [PMID 15047060]; H2BC7 (IntAct) [PMID 15047060]; H2BC8 (IntAct) [PMID 15047060].
RPS10 interacts with H3C1 (BioGRID) [PMID 26527279]; H3C10 (BioGRID) [PMID 26527279]; H3C11 (BioGRID) [PMID 26527279]; H3C12 (BioGRID) [PMID 26527279]; H3C2 (BioGRID) [PMID 26527279]; H3C3 (BioGRID) [PMID 26527279]; H3C4 (BioGRID) [PMID 26527279]; H3C6 (BioGRID) [PMID 26527279]; H3C7 (BioGRID) [PMID 26527279]; H3C8 (BioGRID) [PMID 26527279]; H4C1 (BioGRID) [PMID 30804502]; H4C11 (BioGRID) [PMID 30804502]; H4C12 (BioGRID) [PMID 30804502]; H4C13 (BioGRID) [PMID 30804502]; H4C14 (BioGRID) [PMID 30804502]; H4C15 (BioGRID) [PMID 30804502]; H4C16 (BioGRID) [PMID 30804502]; H4C2 (BioGRID) [PMID 30804502]; H4C3 (BioGRID) [PMID 30804502]; H4C4 (BioGRID) [PMID 30804502]; H4C5 (BioGRID) [PMID 30804502]; H4C6 (BioGRID) [PMID 30804502]; H4C8 (BioGRID) [PMID 30804502]; H4C9 (BioGRID) [PMID 30804502]; HAP1 (IntAct/BioGRID/HPRD) [PMID 16169070, 21900206].
RPS10 interacts with HDAC6 (BioGRID) [PMID 35676659]; HELZ2 (BioGRID) [PMID 33961781]; HERC5 (BioGRID) [PMID 33961781]; HEXIM1 (BioGRID) [PMID 29845934]; HEY1 (BioGRID) [PMID 27129302]; HIP1 (IntAct/BioGRID/HPRD) [PMID 16169070]; HMGB1 (IntAct/BioGRID) [PMID 29721183]; HMGB2 (BioGRID) [PMID 35271311]; HNRNPA1 (IntAct) [PMID 15047060]; HNRNPA2B1 (IntAct) [PMID 15047060]; HNRNPD (IntAct) [PMID 15047060]; HNRNPH1 (IntAct) [PMID 15047060]; HNRNPU (IntAct/BioGRID) [PMID 26496610]; HP1BP3 (BioGRID) [PMID 33961781]; HSP90AA1 (IntAct) [PMID 15047060]; HSP90AB1 (IntAct) [PMID 15047060]; HSPA1A (BioGRID) [PMID 32687490]; HSPA1B (BioGRID) [PMID 32687490]; HSPA5 (BioGRID) [PMID 36042349]; HSPA7 (BioGRID) [PMID 32687490]; HSPA8 (IntAct) [PMID 15047060]; HSPA9 (BioGRID) [PMID 35831314]; HSPD1 (IntAct) [PMID 15047060]; HSPH1 (BioGRID) [PMID 35831314]; HUWE1 (BioGRID) [PMID 25147182].
RPS10 interacts with IGF2BP3 (BioGRID) [PMID 35031058]; IKBKG (IntAct) [PMID 14743216]; IMP3 (BioGRID) [PMID 33961781]; IMP4 (BioGRID) [PMID 33961781]; IPO9 (BioGRID) [PMID 35831314]; ITFG1 (BioGRID) [PMID 25437307]; ITGA4 (BioGRID) [PMID 22623428]; JUN (IntAct) [PMID 25609649]; KAT6A (BioGRID) [PMID 36180891]; KAT7 (IntAct/BioGRID/HPRD) [PMID 16169070]; KIF14 (BioGRID) [PMID 31586073]; KIF20A (BioGRID) [PMID 31586073]; KIF23 (BioGRID) [PMID 31586073]; KIF5B (BioGRID) [PMID 35831314]; KLC1 (BioGRID) [PMID 35831314]; KLF15 (IntAct/BioGRID) [PMID 35140242]; KLF16 (IntAct/BioGRID) [PMID 35140242]; KLF4 (IntAct/BioGRID) [PMID 35140242]; KLF8 (IntAct/BioGRID) [PMID 35140242]; KNOP1 (BioGRID) [PMID 33961781]; KPNB1 (IntAct) [PMID 15047060]; KRI1 (BioGRID) [PMID 33961781]; KRR1 (BioGRID) [PMID 33961781]; L1TD1 (IntAct) [PMID 25702638]; LARP1 (BioGRID) [PMID 22863883, 35831314].
RPS10 interacts with LARP1B (BioGRID) [PMID 33961781]; LARP4 (BioGRID) [PMID 35831314]; LARP7 (BioGRID) [PMID 29845934, 33961781]; LARS1 (IntAct/BioGRID) [PMID 30021884]; LCK (IntAct) [PMID 15047060]; LIN28A (BioGRID) [PMID 33961781]; LIN28B (BioGRID) [PMID 33961781]; LRPPRC (IntAct/BioGRID) [PMID 15047060, 35831314]; LRRC59 (BioGRID) [PMID 32788342]; LRRK2 (IntAct/BioGRID) [PMID 31046837]; LTV1 (BioGRID) [PMID 33961781]; LUC7L (BioGRID) [PMID 33961781]; LYAR (IntAct) [PMID 17353931]; MACROH2A1 (BioGRID) [PMID 33961781]; MAGEB2 (BioGRID) [PMID 33961781]; MAP3K14 (IntAct) [PMID 14743216]; MAP7D1 (BioGRID) [PMID 33961781]; MAP7D3 (IntAct/BioGRID) [PMID 30021884]; MAPT (IntAct) [PMID 26269332, 35063084]; MCEE (BioGRID) [PMID 33961781]; MCM2 (BioGRID) [PMID 25963833]; MCTS1 (BioGRID) [PMID 35831314]; MED20 (IntAct/BioGRID) [PMID 25281560]; MEPCE (BioGRID) [PMID 29845934]; METAP2 (BioGRID) [PMID 35271311].
RPS10 interacts with METTL17 (BioGRID) [PMID 33961781]; MEX3C (IntAct) [PMID 22863774]; MKRN1 (BioGRID) [PMID 31640799]; MME (IntAct/BioGRID) [PMID 15047060, 17342744]; MOV10 (BioGRID) [PMID 22939629]; MPHOSPH10 (BioGRID) [PMID 33961781]; MRPL2 (BioGRID) [PMID 33961781]; MYBBP1A (BioGRID) [PMID 33961781]; MYC (BioGRID) [PMID 29467282, 35013218, 36424410]; MYCN (BioGRID) [PMID 35013218]; MYL12A (IntAct) [PMID 15047060]; MYL6 (IntAct) [PMID 15047060]; NAT10 (BioGRID) [PMID 33961781]; NCAPD3 (IntAct) [PMID 29028794]; NCBP3 (IntAct) [PMID 32960270]; NCL (IntAct/BioGRID) [PMID 15047060, 27049334]; NEDD8 (IntAct/BioGRID) [PMID 21145461]; NFKB1 (IntAct/BioGRID) [PMID 25609649, 27609421]; NFKB2 (IntAct) [PMID 14743216]; NFX1 (BioGRID) [PMID 31059266]; NGDN (BioGRID) [PMID 33961781]; NIFK (BioGRID) [PMID 33961781]; NKRF (BioGRID) [PMID 33961781]; NOL10 (BioGRID) [PMID 33961781]; NOL12 (BioGRID) [PMID 33961781].
RPS10 interacts with NOM1 (BioGRID) [PMID 33961781]; NONO (BioGRID) [PMID 35271311]; NOP16 (BioGRID) [PMID 33961781]; NOP53 (BioGRID) [PMID 33961781]; NPM1 (IntAct/BioGRID) [PMID 15047060, 26496610, 35271311]; NRDE2 (BioGRID) [PMID 26344197]; NSA2 (BioGRID) [PMID 33961781]; NSD2 (BioGRID) [PMID 33961781]; OASL (BioGRID) [PMID 33961781]; PAK1IP1 (BioGRID) [PMID 33961781]; PAK4 (IntAct) [PMID 29100370]; PAN2 (BioGRID) [PMID 23398456]; PFN2 (IntAct/BioGRID/HPRD) [PMID 16169070]; PHB1 (IntAct/BioGRID) [PMID 15047060, 27025967]; PIH1D1 (BioGRID) [PMID 28515276]; PIK3R2 (BioGRID) [PMID 19380743]; PINX1 (IntAct/BioGRID) [PMID 17353931]; PLEKHA4 (BioGRID) [PMID 31091453]; POP1 (BioGRID) [PMID 33961781]; PPAN (BioGRID) [PMID 33961781]; PPFIA1 (BioGRID) [PMID 35831314]; PPIH (BioGRID) [PMID 35831314]; PPP1CC (BioGRID) [PMID 30344098]; PPP2R1A (BioGRID) [PMID 35831314]; PRC1 (BioGRID) [PMID 31586073].
RPS10 interacts with PRDM10 (BioGRID) [PMID 33961781]; PRDM15 (BioGRID) [PMID 33961781]; PRKAB2 (IntAct) [PMID 24625528]; PRKN (BioGRID) [PMID 32929329]; PRPF19 (BioGRID) [PMID 22939629]; PRPF3 (BioGRID) [PMID 22939629]; PRPF4 (BioGRID) [PMID 22939629, 35831314]; PRPF8 (BioGRID) [PMID 28515276]; PRR3 (BioGRID) [PMID 33961781]; PSMA1 (BioGRID) [PMID 35831314]; PSMB7 (BioGRID) [PMID 35831314]; PSMC6 (BioGRID) [PMID 35831314]; PSPC1 (BioGRID) [PMID 35271311]; PTBP3 (IntAct) [PMID 22575643]; PTTG1 (BioGRID/HPRD) [PMID 9915854]; PURA (BioGRID) [PMID 33961781, 35831314]; PURB (BioGRID) [PMID 33961781]; PURG (BioGRID) [PMID 33961781]; PYHIN1 (BioGRID) [PMID 28077445]; PYM1 (BioGRID) [PMID 22863883]; RACK1 (IntAct/BioGRID) [PMID 15047060, 25901680, 29143818, 35271311]; RAD21 (BioGRID) [PMID 22145905]; RAD52 (IntAct/BioGRID) [PMID 19338310]; RAN (IntAct) [PMID 15047060]; RAP2C (BioGRID) [PMID 26344197].
RPS10 interacts with RARA (BioGRID) [PMID 26496610, 35271311]; RBM14 (BioGRID) [PMID 33961781]; RBM17 (BioGRID) [PMID 33961781]; RBM19 (BioGRID) [PMID 33961781]; RBM39 (BioGRID) [PMID 28302793]; RBM42 (BioGRID) [PMID 35271311]; RBM45 (IntAct/BioGRID) [PMID 26979993]; RBM8A (BioGRID) [PMID 35271311]; RC3H1 (BioGRID) [PMID 26170170, 30209976]; RC3H2 (BioGRID) [PMID 30209976]; RCHY1 (BioGRID) [PMID 34091597]; RECQL4 (BioGRID) [PMID 29229926]; RELB (IntAct) [PMID 14743216]; REST (BioGRID) [PMID 27976729]; REXO4 (BioGRID) [PMID 33961781]; RIOK1 (BioGRID) [PMID 21081503]; RIOK3 (BioGRID) [PMID 33961781]; RNF113A (BioGRID) [PMID 35819319]; RNF123 (BioGRID) [PMID 29676528]; RNF2 (BioGRID) [PMID 24457600]; RNF31 (BioGRID) [PMID 27545878]; RNF4 (BioGRID) [PMID 29180619]; RNH1 (BioGRID) [PMID 35831314]; RPAP3 (BioGRID) [PMID 35831314]; RPF1 (BioGRID) [PMID 33961781].
RPS10 interacts with RPL10 (IntAct/BioGRID) [PMID 22939629, 26344197, 26496610]; RPL10A (IntAct/BioGRID) [PMID 25901680, 26344197, 29143818]; RPL10L (IntAct/BioGRID) [PMID 22939629, 25901680, 29143818]; RPL11 (IntAct/BioGRID) [PMID 15047060, 22939629, 25901680, 26344197, 29143818]; RPL12 (BioGRID) [PMID 26344197]; RPL13 (IntAct/BioGRID) [PMID 25901680, 26344197, 29143818]; RPL13A (IntAct/BioGRID) [PMID 25901680, 26344197, 29143818]; RPL14 (IntAct/BioGRID) [PMID 22939629, 25901680, 26344197, 29143818]; RPL15 (IntAct/BioGRID) [PMID 25901680, 26344197, 29143818]; RPL17 (IntAct/BioGRID) [PMID 25901680, 29143818, 33961781]; RPL18 (IntAct/BioGRID) [PMID 15047060, 25901680, 26344197, 29143818]; RPL18A (IntAct/BioGRID) [PMID 25901680, 26344197, 29143818]; RPL19 (IntAct/BioGRID) [PMID 25901680, 26344197, 29143818, 33961781]; RPL21 (IntAct/BioGRID) [PMID 25901680, 26344197, 29143818]; RPL22 (IntAct/BioGRID) [PMID 15047060, 25901680, 26344197, 29143818]; RPL23 (IntAct/BioGRID) [PMID 25901680, 26344197, 29143818]; RPL23A (IntAct/BioGRID) [PMID 25901680, 26344197, 29143818, 33961781]; RPL24 (IntAct/BioGRID) [PMID 25901680, 26344197, 29143818]; RPL26 (IntAct) [PMID 25901680, 29143818]; RPL26L1 (BioGRID) [PMID 33961781]; RPL27 (IntAct/BioGRID) [PMID 22939629, 25901680, 26344197, 29143818]; RPL27A (IntAct/BioGRID) [PMID 25901680, 26344197, 29143818]; RPL28 (IntAct/BioGRID) [PMID 22863883, 25901680, 29143818]; RPL29 (IntAct) [PMID 25901680, 29143818]; RPL3 (IntAct/BioGRID) [PMID 25901680, 26344197, 29143818, 33961781].
RPS10 interacts with RPL30 (IntAct/BioGRID) [PMID 25901680, 26344197, 29143818]; RPL31 (IntAct/BioGRID) [PMID 22939629, 25901680, 26344197, 29143818, 33961781]; RPL32 (IntAct) [PMID 25901680, 29143818]; RPL34 (IntAct) [PMID 25901680, 29143818]; RPL35 (IntAct/BioGRID) [PMID 25901680, 26344197, 29143818, 33961781, 35271311]; RPL35A (IntAct/BioGRID) [PMID 25901680, 26344197, 29143818]; RPL36 (IntAct/BioGRID) [PMID 25901680, 26344197, 29143818]; RPL36A (IntAct) [PMID 25901680, 29143818]; RPL36AL (BioGRID) [PMID 33961781]; RPL37 (IntAct) [PMID 25901680, 29143818]; RPL37A (IntAct/BioGRID) [PMID 25901680, 26344197, 29143818]; RPL38 (IntAct/BioGRID) [PMID 25901680, 26344197, 29143818]; RPL39 (IntAct) [PMID 25901680, 29143818]; RPL4 (IntAct/BioGRID) [PMID 25901680, 26344197, 29143818]; RPL41 (IntAct) [PMID 25901680, 29143818]; RPL5 (IntAct/BioGRID) [PMID 22939629, 25901680, 26344197, 29143818, 35271311]; RPL6 (IntAct/BioGRID) [PMID 25901680, 26344197, 29143818]; RPL7 (IntAct/BioGRID) [PMID 15047060, 25901680, 26344197, 29143818]; RPL7A (IntAct/BioGRID) [PMID 15047060, 25901680, 26344197, 29143818]; RPL7L1 (BioGRID) [PMID 33961781]; RPL8 (IntAct/BioGRID) [PMID 25901680, 26344197, 29143818]; RPL9 (IntAct/BioGRID) [PMID 22939629, 25901680, 26344197, 29143818]; RPL9P7 (IntAct/BioGRID) [PMID 22939629, 25901680, 26344197, 29143818]; RPL9P8 (IntAct/BioGRID) [PMID 22939629, 25901680, 26344197, 29143818]; RPLP0 (IntAct/BioGRID) [PMID 15047060, 22939629, 26344197].
RPS10 interacts with RPLP0P6 (BioGRID) [PMID 22939629]; RPLP1 (IntAct/BioGRID) [PMID 15047060, 22939629, 26344197]; RPLP2 (BioGRID) [PMID 26344197]; RPS11 (IntAct/BioGRID) [PMID 22863883, 22939629, 25901680, 26344197, 29143818, 35271311]; RPS12 (IntAct/BioGRID) [PMID 15047060, 22863883, 26344197, 29143818, 30021884, 33961781 and 1 more]; RPS13 (IntAct/BioGRID) [PMID 15047060, 22863883, 22939629, 25901680, 26344197, 29143818 and 1 more]; RPS14 (IntAct/BioGRID) [PMID 22863883, 22939629, 25901680, 26344197, 29143818, 33961781 and 1 more]; RPS15 (IntAct/BioGRID) [PMID 22863883, 25901680, 29143818, 33961781, 35831314]; RPS15A (IntAct/BioGRID) [PMID 22863883, 22939629, 25901680, 26344197, 29143818, 35831314]; RPS16 (IntAct/BioGRID) [PMID 22863883, 22939629, 25901680, 26344197, 29143818, 33961781 and 1 more]; RPS17 (IntAct/BioGRID) [PMID 22863883, 25901680, 29143818, 33961781, 35831314]; RPS18 (IntAct/BioGRID) [PMID 15047060, 22863883, 25901680, 26344197, 29143818, 33961781]; RPS19 (IntAct/BioGRID) [PMID 15047060, 22863883, 22939629, 25901680, 26344197, 29143818 and 2 more]; RPS2 (IntAct/BioGRID) [PMID 22863883, 22939629, 25901680, 26186194, 26344197, 28514442 and 3 more]; RPS20 (IntAct/BioGRID) [PMID 22863883, 25901680, 26344197, 29143818, 33961781, 34079125 and 1 more]; RPS21 (IntAct/BioGRID) [PMID 22863883, 25901680, 29143818, 35831314]; RPS23 (IntAct/BioGRID) [PMID 22863883, 25901680, 26344197, 29143818, 35831314]; RPS24 (IntAct/BioGRID) [PMID 15047060, 22863883, 22939629, 25901680, 29143818, 33961781]; RPS25 (IntAct/BioGRID) [PMID 22863883, 22939629, 25901680, 26344197, 29143818, 35831314]; RPS26 (IntAct/BioGRID) [PMID 22863883, 22939629, 25901680, 26344197, 29143818, 33961781]; RPS26P11 (BioGRID) [PMID 33961781]; RPS27 (IntAct/BioGRID) [PMID 22863883, 25901680, 29143818, 35831314]; RPS27A (IntAct/BioGRID) [PMID 22939629, 25901680, 29143818]; RPS28 (IntAct/BioGRID) [PMID 22863883, 25901680, 29143818, 35831314]; RPS29 (IntAct/BioGRID) [PMID 22863883, 22939629, 25901680, 29143818].
RPS10 interacts with RPS3 (IntAct/BioGRID) [PMID 22863883, 22939629, 25901680, 26344197, 29143818, 30021884 and 2 more]; RPS3A (IntAct/BioGRID) [PMID 15047060, 22863883, 22939629, 25901680, 26344197, 29143818 and 2 more]; RPS4X (IntAct/BioGRID) [PMID 6188845, 15047060, 22863883, 22939629, 25901680, 26344197 and 2 more]; RPS4Y2 (BioGRID) [PMID 33961781]; RPS5 (IntAct/BioGRID) [PMID 22863883, 25901680, 26344197, 29143818, 33961781, 35831314]; RPS6 (IntAct/BioGRID) [PMID 22863883, 25901680, 26344197, 29143818, 33961781, 35831314]; RPS7 (IntAct/BioGRID) [PMID 15047060, 22863883, 22939629, 25901680, 26344197, 29143818 and 1 more]; RPS8 (IntAct/BioGRID) [PMID 15047060, 22863883, 22939629, 25901680, 26344197, 29143818 and 1 more]; RPS9 (IntAct/BioGRID) [PMID 15047060, 22863883, 25901680, 26344197, 29143818, 33961781 and 1 more]; RPSA (IntAct/BioGRID) [PMID 15047060, 22939629, 25901680, 26344197, 29143818, 33961781 and 1 more]; RPSA2 (BioGRID) [PMID 33961781]; RRP12 (BioGRID) [PMID 33961781]; RRP15 (BioGRID) [PMID 33961781]; RRP1B (IntAct) [PMID 20926688]; RRP7A (BioGRID) [PMID 26344197]; RRS1 (IntAct/BioGRID) [PMID 28514442, 33961781]; RSBN1 (BioGRID) [PMID 33961781]; RSBN1L (BioGRID) [PMID 33961781]; RSL1D1 (BioGRID) [PMID 33961781]; RSL24D1 (BioGRID) [PMID 33961781]; RTCA (BioGRID) [PMID 33961781]; RUFY1 (BioGRID) [PMID 36282215]; SCAF1 (BioGRID) [PMID 33961781]; SDAD1 (BioGRID) [PMID 33961781]; SEC61B (BioGRID) [PMID 35271311].
RPS10 interacts with SEC63 (BioGRID) [PMID 33957083]; SERBP1 (IntAct/BioGRID) [PMID 22863883, 30021884, 34079125]; SF3B1 (BioGRID) [PMID 33961781]; SF3B2 (BioGRID) [PMID 33961781]; SFN (BioGRID) [PMID 35831314]; SIRT7 (BioGRID) [PMID 22586326]; SLFN11 (BioGRID) [PMID 33863777]; SMURF1 (BioGRID) [PMID 23184937]; SNAI1 (BioGRID) [PMID 29331416]; SNRNP70 (BioGRID) [PMID 29802200]; SNRPA1 (BioGRID) [PMID 33961781]; SP1 (IntAct/BioGRID) [PMID 35140242]; SPATS2 (BioGRID) [PMID 33961781]; SPATS2L (BioGRID) [PMID 33961781]; SPOP (BioGRID) [PMID 32905556]; SPRTN (BioGRID) [PMID 33567341]; SREK1 (BioGRID) [PMID 33961781]; SRP19 (BioGRID) [PMID 35271311]; SRP68 (BioGRID) [PMID 35271311]; SRP72 (BioGRID) [PMID 35271311]; SRP9 (BioGRID) [PMID 35271311]; SRPK2 (BioGRID) [PMID 33961781]; SRSF1 (BioGRID) [PMID 33961781]; SRSF12 (BioGRID) [PMID 33961781]; SRSF4 (BioGRID) [PMID 33961781].
RPS10 interacts with SRSF5 (BioGRID) [PMID 33961781]; SRSF6 (BioGRID) [PMID 33961781]; SSB (BioGRID) [PMID 33961781]; SSRP1 (IntAct) [PMID 15047060]; ST13 (BioGRID) [PMID 35831314]; STAU1 (BioGRID) [PMID 33961781]; STAU2 (BioGRID) [PMID 33961781]; STIP1 (BioGRID) [PMID 33239621]; SURF6 (BioGRID) [PMID 33961781]; SYK (BioGRID) [PMID 15536084]; TCF25 (IntAct/BioGRID) [PMID 21900206]; TFCP2 (BioGRID) [PMID 31501420]; TGFB1 (BioGRID) [PMID 27684187]; TGM2 (BioGRID) [PMID 35831314]; THAP12 (BioGRID) [PMID 33961781]; THAP3 (BioGRID) [PMID 33961781]; THOC5 (BioGRID) [PMID 35831314]; TIPARP (BioGRID) [PMID 35439318]; TLX1 (IntAct/BioGRID) [PMID 35140242]; TMCO1 (BioGRID) [PMID 22939629]; TMED2 (BioGRID) [PMID 26344197]; TNF (BioGRID) [PMID 27545878]; TNPO1 (IntAct) [PMID 15047060]; TOE1 (BioGRID) [PMID 33961781]; TOMM22 (BioGRID) [PMID 26344197].
RPS10 interacts with TOP2A (BioGRID) [PMID 35271311]; TOP3B (BioGRID) [PMID 29395067]; TP53 (BioGRID) [PMID 15536084, 23443559]; TRAF6 (IntAct) [PMID 17353931]; TRIM25 (IntAct/BioGRID) [PMID 22810585, 29117863]; TRIM28 (BioGRID) [PMID 29955894]; TRIM29 (BioGRID) [PMID 26381412]; TRIM31 (BioGRID) [PMID 34650049]; TRIM67 (BioGRID) [PMID 36215168]; TRIP4 (BioGRID) [PMID 33961781]; TSR1 (BioGRID) [PMID 22863883]; TTF1 (BioGRID) [PMID 33961781]; TUBA1A (IntAct) [PMID 15047060]; TUBB (IntAct) [PMID 15047060]; TUBG1 (BioGRID) [PMID 23443559]; TUBGCP3 (BioGRID) [PMID 23443559]; TUT7 (BioGRID) [PMID 33961781]; U2SURP (BioGRID) [PMID 33961781]; UBA52 (IntAct) [PMID 25901680, 29143818]; UBB (IntAct) [PMID 15047060]; UBL4A (BioGRID) [PMID 23246001]; UBQLN1 (BioGRID) [PMID 33277362]; UFL1 (BioGRID) [PMID 32807901]; UQCRB (BioGRID) [PMID 22939629]; USP10 (BioGRID) [PMID 29395067].
RPS10 interacts with USP14 (BioGRID) [PMID 30425250]; UTP23 (BioGRID) [PMID 33961781]; UTP3 (BioGRID) [PMID 33961781]; VCAM1 (IntAct/BioGRID) [PMID 19738201, 22623428]; VCP (BioGRID) [PMID 35562734]; VDAC1 (IntAct) [PMID 15047060]; VDAC2 (IntAct) [PMID 15047060]; VDAC3 (IntAct) [PMID 15047060]; VHL (IntAct) [PMID 17353931]; VIM (IntAct/BioGRID) [PMID 15047060, 35831314]; VIRMA (BioGRID) [PMID 29507755]; VRK3 (BioGRID) [PMID 28927264]; WDR5 (BioGRID) [PMID 33022573]; WDR77 (BioGRID) [PMID 28977470]; WIZ (IntAct/BioGRID) [PMID 21900206]; WWP2 (BioGRID) [PMID 31048545]; XPO1 (BioGRID) [PMID 26673895]; XRCC6 (IntAct/BioGRID) [PMID 21900206]; YAP1 (BioGRID) [PMID 31501420]; YBX1 (IntAct/BioGRID) [PMID 15047060, 33961781]; YBX2 (BioGRID) [PMID 33961781]; YBX3 (BioGRID) [PMID 33961781]; YTHDC2 (BioGRID) [PMID 33961781]; YTHDF1 (BioGRID) [PMID 33961781]; YWHAQ (BioGRID) [PMID 35831314].
RPS10 interacts with ZBTB11 (BioGRID) [PMID 33961781]; ZBTB24 (BioGRID) [PMID 33961781]; ZC3H15 (BioGRID) [PMID 35831314]; ZC3H18 (IntAct/BioGRID) [PMID 29298432]; ZC3H8 (BioGRID) [PMID 33961781]; ZC3HAV1 (BioGRID) [PMID 33961781]; ZCRB1 (BioGRID) [PMID 33961781]; ZFP36L2 (BioGRID) [PMID 29449217]; ZFP91 (BioGRID) [PMID 33961781]; ZFR (BioGRID) [PMID 33961781]; ZNF121 (BioGRID) [PMID 33961781]; ZNF184 (BioGRID) [PMID 33961781]; ZNF22 (BioGRID) [PMID 33961781]; ZNF346 (BioGRID) [PMID 33961781]; ZNF354A (BioGRID) [PMID 33961781]; ZNF358 (BioGRID) [PMID 33961781]; ZNF384 (BioGRID) [PMID 33961781]; ZNF48 (BioGRID) [PMID 33961781]; ZNF512 (BioGRID) [PMID 33961781]; ZNF574 (BioGRID) [PMID 33961781]; ZNF598 (BioGRID) [PMID 28685749, 36302773]; ZNF629 (BioGRID) [PMID 33961781]; ZNF646 (BioGRID) [PMID 33961781]; ZNF668 (BioGRID) [PMID 33961781]; ZNF70 (BioGRID) [PMID 33961781].
RPS10 interacts with ZNF768 (BioGRID) [PMID 33961781]; ZNF770 (BioGRID) [PMID 33961781]; ZNF771 (BioGRID) [PMID 33961781]; ZNF777 (BioGRID) [PMID 33961781]; ZNF800 (BioGRID) [PMID 33961781]; ZRANB1 (BioGRID) [PMID 35944360]; ZSCAN25 (BioGRID) [PMID 33961781].
RPS10 is in a complex with FAU (IntAct/CORUM) [PMID 14681386, 14681455, 15883184, 25901680, 30075139]; RACK1 (IntAct) [PMID 14681455, 25901680, 30075139]; RNA18S5 (IntAct) [PMID 14681455, 25901680, 30075139]; RPL10 (CORUM) [PMID 14681386]; RPL10A (CORUM) [PMID 14681386]; RPL11 (CORUM) [PMID 14681386]; RPL12 (CORUM) [PMID 14681386]; RPL13 (CORUM) [PMID 14681386]; RPL13A (CORUM) [PMID 14681386]; RPL14 (CORUM) [PMID 14681386]; RPL15 (CORUM) [PMID 14681386]; RPL17 (CORUM) [PMID 14681386]; RPL18 (CORUM) [PMID 14681386]; RPL18A (CORUM) [PMID 14681386]; RPL19 (CORUM) [PMID 14681386]; RPL21 (CORUM) [PMID 14681386]; RPL22 (CORUM) [PMID 14681386]; RPL23 (CORUM) [PMID 14681386]; RPL23A (CORUM) [PMID 14681386]; RPL24 (CORUM) [PMID 14681386]; RPL26 (CORUM) [PMID 14681386]; RPL27 (CORUM) [PMID 14681386]; RPL27A (CORUM) [PMID 14681386]; RPL28 (CORUM) [PMID 14681386]; RPL29 (CORUM) [PMID 14681386].
RPS10 is in a complex with RPL3 (CORUM) [PMID 14681386]; RPL30 (CORUM) [PMID 14681386]; RPL31 (CORUM) [PMID 14681386]; RPL32 (CORUM) [PMID 14681386]; RPL34 (CORUM) [PMID 14681386]; RPL35 (CORUM) [PMID 14681386]; RPL35A (CORUM) [PMID 14681386]; RPL36 (CORUM) [PMID 14681386]; RPL36A (CORUM) [PMID 14681386]; RPL37 (CORUM) [PMID 14681386]; RPL37A (CORUM) [PMID 14681386]; RPL38 (CORUM) [PMID 14681386]; RPL39 (CORUM) [PMID 14681386]; RPL4 (CORUM) [PMID 14681386]; RPL41 (CORUM) [PMID 14681386]; RPL5 (CORUM) [PMID 14681386]; RPL6 (CORUM) [PMID 14681386]; RPL7 (CORUM) [PMID 14681386]; RPL7A (CORUM) [PMID 14681386]; RPL8 (CORUM) [PMID 14681386]; RPL9 (CORUM) [PMID 14681386]; RPL9P7 (CORUM) [PMID 14681386]; RPL9P8 (CORUM) [PMID 14681386]; RPLP0 (CORUM) [PMID 14681386]; RPLP1 (CORUM) [PMID 14681386].
RPS10 is in a complex with RPLP2 (CORUM) [PMID 14681386]; RPS11 (IntAct/CORUM) [PMID 14681386, 14681455, 15883184, 25901680, 30075139]; RPS12 (IntAct/CORUM) [PMID 14681386, 14681455, 15883184, 25901680, 30075139]; RPS13 (IntAct/CORUM) [PMID 14681386, 14681455, 15883184, 25901680, 30075139]; RPS14 (IntAct/CORUM) [PMID 14681386, 14681455, 15883184, 25901680, 30075139]; RPS15 (IntAct/CORUM) [PMID 14681386, 14681455, 15883184, 25901680, 30075139]; RPS15A (IntAct/CORUM) [PMID 14681386, 14681455, 15883184, 25901680, 30075139]; RPS16 (IntAct/CORUM) [PMID 14681386, 14681455, 15883184, 25901680, 30075139]; RPS17 (IntAct/CORUM) [PMID 14681386, 14681455, 15883184, 25901680, 30075139]; RPS18 (IntAct/CORUM) [PMID 14681386, 14681455, 15883184, 25901680, 30075139]; RPS19 (IntAct/CORUM) [PMID 14681386, 14681455, 15883184, 25901680, 30075139]; RPS2 (IntAct/CORUM) [PMID 14681386, 14681455, 15883184, 25901680, 30075139]; RPS20 (IntAct/CORUM) [PMID 14681386, 14681455, 15883184, 25901680, 30075139]; RPS21 (IntAct/CORUM) [PMID 14681386, 14681455, 15883184, 25901680, 30075139]; RPS23 (IntAct/CORUM) [PMID 14681386, 14681455, 15883184, 25901680, 30075139]; RPS24 (IntAct/CORUM) [PMID 14681386, 14681455, 15883184, 25901680, 30075139]; RPS25 (IntAct/CORUM) [PMID 14681386, 14681455, 15883184, 25901680, 30075139]; RPS26 (IntAct/CORUM) [PMID 14681386, 14681455, 15883184, 25901680, 30075139]; RPS27 (CORUM) [PMID 14681386]; RPS27A (IntAct/CORUM) [PMID 14681386, 14681455, 15883184, 25901680, 30075139]; RPS28 (IntAct/CORUM) [PMID 14681386, 14681455, 15883184, 25901680, 30075139]; RPS29 (IntAct/CORUM) [PMID 14681386, 14681455, 15883184, 25901680, 30075139]; RPS3 (IntAct/CORUM) [PMID 14681386, 14681455, 15883184, 25901680, 30075139]; RPS3A (IntAct/CORUM) [PMID 14681386, 14681455, 15883184, 25901680, 30075139]; RPS4X (CORUM) [PMID 14681386, 15883184].
RPS10 is in a complex with RPS4Y1 (CORUM) [PMID 14681386]; RPS5 (IntAct/CORUM) [PMID 14681386, 14681455, 15883184, 25901680, 30075139]; RPS6 (IntAct/CORUM) [PMID 14681386, 14681455, 15883184, 25901680, 30075139]; RPS7 (IntAct/CORUM) [PMID 14681386, 14681455, 15883184, 25901680, 30075139]; RPS8 (IntAct/CORUM) [PMID 14681386, 14681455, 15883184, 25901680, 30075139]; RPS9 (IntAct/CORUM) [PMID 14681386, 14681455, 15883184, 25901680, 30075139]; RPSA (IntAct/CORUM) [PMID 14681386, 14681455, 15883184, 25901680, 30075139]; UBA52 (CORUM) [PMID 14681386].